# tendon cell differentiation

Organism: Macaca mulatta
Source: Gene Ontology annotations
Aspect: biological process
Evidence codes: IEA electronic annotation

The process in which a relatively unspecialized cell acquires the specialized features of a tendon cell. Tendon cell are elongated fibrocytes in which the cytoplasm is stretched between the collagen fibres of the tendon. Tendon cells have a central cell nucleus with a prominent nucleolus, a well-developed rough endoplasmic reticulum, and are responsible for synthesis and turnover of tendon fibres and ground substance.

Genes annotated directly (1):
- BMP4 (bone morphogenetic protein 4): involved in, IEA

Identifier: GO:0035990
Synonyms: muscle attachment cell differentiation
Parent terms: is a cell differentiation; part of tendon formation
